Organism: Homo sapiens
Source: Enrichr library DepMap CRISPR GeneDependency CellLines 2023
Set type: genes whose CRISPR knockout reduces the fitness of a cancer cell line
Resource: https://depmap.org/

Genes (492):
IGF1R, NDUFB6, POLR3D, PIGY, BAP1, CDIN1, AGO3, DLGAP5, RPL7L1, UBE2J2, RNF123, PREX1, ATXN10, TUFM, MYBL2, NDUFA9, PDC, RPRD2, MICOS10, RNASEH2A, CHTF18, NRDC, LDHD, PQBP1, PRORP,
CIRSR, MRPL19, N4BP2, AASDHPPT, ANXA9, ADAT3, NIPBL, MRPL28, BRCA1, BRIP1, NXT1, UBR5, FARS2, AMBRA1, MBTD1, GFM1, SNRPA, RRN3, SLIRP, ATP5PF, YEATS2, RPL23A, NDUFA13, HEMK2, MRE11,
ENPP7, PRPF39, RPL36A, RALBP1, NUFIP2, RBIS, CLK2, PDCL3, EPOP, ITPK1, SEPHS2, DDX1, GLRX3, AZIN1, RPL35A, LPCAT3, ZBTB39, FLI1, SLC39A10, ATP23, COX6C, NKAPD1, IDH3A, ENO1, FASTKD5,
UMPS, GTPBP8, HAPSTR1, MRPL48, AURKAIP1, RNF40, TNPO1, UBE2S, YME1L1, DNAJC19, ZNF143, ANP32E, DICER1, BEX2, GTF2I, RTRAF, MRPL16, SPINT1, LARP4, RHOF, PPY, WDR70, OGA, RERE, ACR,
MIPEP, NDRG3, TSHB, ATP1B3, ARPC2, ABCA12, DNAJB6, ZC3H13, MRPL24, KNTC1, PHF12, CARS2, ASCC3, CDV3, DCAF15, LARS2, BCS1L, CITED4, EMC4, MRPS2, RNF168, COX4I1, RANBP3, MRPL11, DPH1,
ATP13A1, KBTBD2, NCDN, CAVIN1, FZR1, ATXN7L3, PDE12, DEFB108B, KRTAP21-1, SMARCA4, NDUFA3, CUL2, TMEM235, MCMBP, IFRD2, TPH2, TSEN34, THOC6, BARD1, PDCD5, BRD1, SSBP1, POU2F1, CMC1, ADSS2,
SMG1, XRCC2, MRPS6, MED10, DPM3, NDUFS7, INTS4, WDR73, FOXK1, POLG, MRPS18C, PROS1, KPNA2, IRS2, HUS1, MTO1, EMC1, MRPL50, METTL1, MYBPC3, ASIC1, FBXO42, PYM1, GADD45GIP1, CKS2,
ORC2, TWNK, B4GALT3, PDSS1, FUT4, CCDC43, PEX11B, MRPL51, MRPS27, ERAL1, STEEP1, PLD6, CERS2, THAP5, LIAS, MRPL9, CFDP1, SKIC2, TMEM242, ESCO2, SMCHD1, NAA35, PDCD6IP, ZRANB2, PCDH10,
TRIM8, ARL2BP, CIP2A, ECSIT, QRSL1, NR2C2AP, MAP1LC3A, PDSS2, RPUSD4, MAEA, DAXX, CNOT9, FANCM, KLHL11, MRPL14, SDHAF2, CEBPE, MRPL47, MRPS30, IGDCC4, ZEB2, TACC3, CFAP97D1, SPPL3, PALB2,
BAZ1B, SPRR1B, WDR36, NAMPT, DDX28, FAAP24, CARM1, NDUFA2, COX5B, MRPL23, MAF1, BCL9, NDUFA10, VPS53, WAPL, GZMA, AMY2A, MRPS28, HEXIM1, PMVK, FAM168A, RFWD3, POLE3, ZFP36L1, MAN1A2,
HID1, HSD17B12, NOSIP, TRMT10C, DVL1, UTP14A, IER3IP1, RAB6A, NDUFAF7, CNPY2, SPAG5, ARMC5, NFU1, ADH5, CHTF8, LARP1, MTRF1, RPL15, MTIF2, NSMCE2, ADAMTS10, ELOF1, PDS5A, POLR1D, TEN1,
DDX19A, PNISR, SUMO2, TCHP, DCP2, MAGOHB, MRPS18B, UBE2K, RPL13A, EARS2, MBTPS2, RPL6, NDUFB1, CCDC6, TBL1XR1, CEP55, MRPS26, MRPS25, MRPL54, OS9, RTTN, SNRNP48, ERF, SEPSECS, JPH1,
EEFSEC, CTDSPL2, MRPS9, NDUFB11, KCND3, LIG1, ZC3H3, RARS2, LIMD2, CASC3, CYP27A1, PIK3R4, PITRM1, GABPB2, AMN, RAD51B, FLII, SLC38A2, TRMT61A, IMPDH2, DIDO1, NDUFS1, KIDINS220, SUZ12, YWHAZ,
UBAP2L, TRUB2, MTFR1L, NDUFC1, C1QBP, ZFC3H1, ATF6, BCAN, MEMO1, USP30, SPECC1L, EFNA3, ZNF468, HAGH, VMA21, RILP, DNLZ, MED25, COA5, ANKRD34B, TMX2, C8orf88, SPATS1, TEFM, KDM8,
EIF3K, DROSHA, SLC25A38, PARS2, EMC2, TIMM8A, CDH11, HSD17B10, UQCRQ, TAFAZZIN, MRPS33, MTG1, SDHB, FTCD, DOLK, DPY30, TSFM, NDE1, TRNAU1AP, ADAMTSL4, MRPL12, XRCC1, UQCC3, KIF22, TDP2,
RPSA, EEF1A1, GLRX5, TIMM50, ZFR, STAT5A, CCDC88B, C18ORF21, CWC25, COX10, PSTK, INPP5B, COX6B1, NDUFB4, CLPP, NPM1, ARID1A, DYRK1A, SRCIN1, PPP4R3A, ARF6, RPL21, LGI1, LCE2C, SDHA,
C17orf75, CCDC144A, SNRPD3, PSMG1, EIF3L, ZW10, ZNHIT1, SLC34A2, TADA2A, HJV, RPS2, GPR155, LMNA, RBM15, MRPL15, CAND1, MITD1, FLRT1, ATXN1, CSDE1, NAA30, CYC1, MBLAC1, TRMT6, ZNF236,
MRPL2, CIART, IMPDH1, TKT, NDUFA8, DCTN1, CIAO2A, UBE2Z, NUP188, PPIH, MCPH1, TAF1D, MRPL17, DIAPH3, CENPX, METTL17, DHX30, FCGR1A, VPS26A, PIAS4, CBLL1, MRPL44, CENPP, NDUFB8, JMJD6,
PNKP, BSND, TROAP, HSPA14, NISCH, MRPL58, ARL15, XPR1, E2F1, TOMM70, UROS, RPS10, KCTD10, DCST2, MESD, BLTP2, ACD, ATAD5, H2AC21, REXO2, ATP5MGL, EDC4, KAT7, DSCC1, PTMS,
GTPBP10, MRPL52, PI4KB, PCNP, LCE1F, RANBP1, LIG3, NSMCE4A, BOD1L1, EIF1AY, SLC25A26, HSP90AB1, ABCA4, ZFP36L2, TPCN2, AARS2, VDAC2

Gene list: MC-IXC
